Disease: microphthalmia with limb anomalies
Species: Caenorhabditis elegans
Database: Alliance of Genome Resources disease annotations
Description: A syndrome that is characterized by autosomal recessive inheritance of bilateral or unilateral clinical anophthalmia or microphthalmia and synostosis, syndactyly, oligodactyly and/or polydactyly that has material basis in homozygous mutation in the SMOC1 gene on chromosome 14q24.
Identifier: DOID:0060861
Synonyms: anophthalmia-syndactyly; anophthalmia-syndactyly syndrome; anophthalmia Waardenburg syndrome; Anophthalmos-syndactyly; anophthalmos with limb anomalies; MLA
Parent terms: is a autosomal recessive disease; is a Waardenburg syndrome
Evidence codes: IEA electronic annotation

Associated genes (1):
- smoc-1 (Thyroglobulin type-1 domain-containing protein): implicated via orthology, IEA based on SMOC1 (Hsa), Smoc1 (Mmu)
